Organism: Homo sapiens
Source: Probes & Drugs

Targets (5):
- LEF: biochemical pActivity 5.3
- LMNA (lamin A/C): biochemical pActivity 6.35
- CYP3A4 (cytochrome P450 family 3 subfamily A member 4): biochemical pActivity 4.6
- HSD17B10 (hydroxysteroid 17-beta dehydrogenase 10): biochemical pActivity 4.45
- ALDH1A1 (aldehyde dehydrogenase 1 family member A1): biochemical pActivity 4.4

Compound: PADIMATE O
